Relations of Homo sapiens IL4 in curated interaction databases, through Pathway Commons

IL4 interacts with A2M (BioGRID) [PMID 10714547]; ATF2 (BIND) [PMID 15546613]; CD53 (HPRD) [PMID 7963560]; CDC6 (BIND) [PMID 16109380]; CSNK2A1 (BIND) [PMID 15893730]; CSNK2B (BIND) [PMID 15893730]; CTDP1 (BIND) [PMID 15893730]; DR1 (BIND) [PMID 15893730]; DRAP1 (BIND) [PMID 15893730]; E2F1 (BIND) [PMID 15706352]; E2F2 (BIND) [PMID 15706352]; E2F3 (BIND) [PMID 15706352]; E2F4 (BIND) [PMID 11799067, 15525513, 15706352, 15782160]; ERCC3 (BIND) [PMID 15893730]; FBXO7 (BioGRID) [PMID 27503909]; FOXM1 (BIND) [PMID 15654331]; GTF2F1 (BIND) [PMID 15893730]; IL13RA1 (IntAct) [PMID 18243101]; IL13RA2 (HPRD) [PMID 9130652]; IL2RG (BIND/IntAct/HPRD) [PMID 8266078, 9799097, 10856136, 18243101]; IL4R (BIND/IntAct/DIP/BioGRID/HPRD) [PMID 7721786, 8266078, 8303077, 9874253, 10219247, 10850446 and 3 more]; JUN (BIND) [PMID 15546613]; KDM5A (BIND) [PMID 15949438]; MCM5 (BIND) [PMID 16109380]; MED23 (BIND) [PMID 15893730].
IL4 interacts with MYC (BIND) [PMID 15944709]; ORC1 (BIND) [PMID 16109380]; ORC2 (BIND) [PMID 16109380]; ORC4 (BIND) [PMID 16109380]; PIK3CD (HPRD) [PMID 9113989]; POLR2A (BIND) [PMID 15899964]; POLR2D (BIND) [PMID 15893730]; RB1 (BIND) [PMID 15949438]; RBL2 (BIND) [PMID 15525513, 15949438]; RHOBTB1 (BIND) [PMID 15949438]; STAT5A (BIND) [PMID 15735688]; SUB1 (BIND) [PMID 15893730]; TAF1 (BIND) [PMID 15899964]; TBP (BIND) [PMID 15893730].
IL4 is in a complex with IL2RG (CORUM) [PMID 8266078, 15464449, 15561601]; IL4R (CORUM) [PMID 8266078, 15464449, 15561601, 18502398].